# fructosamine catabolic process (GO:0030392)

Organism: Homo sapiens
Source: miEAA, GO Annotations indirect mature

microRNAs (2):
hsa-miR-140-5p, hsa-miR-181a-5p
